Set: Lymphocytic vasculitis
Species: Homo sapiens
Database: Enrichr library Rare Diseases AutoRIF Gene Lists
Set type: genes associated with a disease
Resource: https://amp.pharm.mssm.edu/geneshot/

Genes (115):
- AAAS (aladin WD repeat nucleoporin)
- ACR (acrosin)
- AIP (AHR interacting HSP90 co-chaperone)
- ANG (angiogenin)
- APCS (amyloid P component, serum)
- APOE (apolipoprotein E)
- BAD (BCL2 associated agonist of cell death)
- BCR (BCR activator of RhoGEF and GTPase)
- C3 (complement C3)
- C4B (complement C4B (Chido/Rodgers blood group))
- CAD (carbamoyl-phosphate synthetase 2, aspartate transcarbamylase, and dihydroorotase)
- CASP3 (caspase 3)
- CCL2 (C-C motif chemokine ligand 2)
- CCL4 (C-C motif chemokine ligand 4)
- CCL5 (C-C motif chemokine ligand 5)
- CCR2 (C-C motif chemokine receptor 2)
- CCR3 (C-C motif chemokine receptor 3)
- CCR4 (C-C motif chemokine receptor 4)
- CCR5 (C-C motif chemokine receptor 5)
- CCR6 (C-C motif chemokine receptor 6)
- CCR7 (C-C motif chemokine receptor 7)
- CD14 (CD14 molecule)
- CD19 (CD19 molecule)
- CD1A (CD1a molecule)
- CD1D (CD1d molecule)
- CD2 (CD2 molecule)
- CD22 (CD22 molecule)
- CD24 (CD24 molecule)
- CD27 (CD27 molecule)
- CD28 (CD28 molecule)
- CD34 (CD34 molecule)
- CD38 (CD38 molecule)
- CD4 (CD4 molecule)
- CD40 (CD40 molecule)
- CD44 (CD44 molecule (IN blood group))
- CD5 (CD5 molecule)
- CD52 (CD52 molecule)
- CD68 (CD68 molecule)
- CD69 (CD69 molecule)
- CD80 (CD80 molecule)
- CD83 (CD83 molecule)
- CD86 (CD86 molecule)
- CIC (capicua transcriptional repressor)
- CRP (C-reactive protein)
- CSF3R (colony stimulating factor 3 receptor)
- CTLA4 (cytotoxic T-lymphocyte associated protein 4)
- CX3CR1 (C-X3-C motif chemokine receptor 1)
- CXCL10 (C-X-C motif chemokine ligand 10)
- CXCL8 (C-X-C motif chemokine ligand 8)
- CXCL9 (C-X-C motif chemokine ligand 9)
- CXCR3 (C-X-C motif chemokine receptor 3)
- CXCR5 (C-X-C motif chemokine receptor 5)
- EED (embryonic ectoderm development)
- EGFR (epidermal growth factor receptor)
- FAS (Fas cell surface death receptor)
- FASLG (Fas ligand)
- FOXP3 (forkhead box P3)
- GAL (galanin and GMAP prepropeptide)
- GAN (gigaxonin)
- GATA3 (GATA binding protein 3)
- GCA (grancalcin)
- GPI (glucose-6-phosphate isomerase)
- GZMB (granzyme B)
- HLA-A (major histocompatibility complex, class I, A)
- HLA-B (major histocompatibility complex, class I, B)
- HLA-C (major histocompatibility complex, class I, C)
- HLA-DRB1 (major histocompatibility complex, class II, DR beta 1)
- HP (haptoglobin)
- ICAM1 (intercellular adhesion molecule 1)
- ICOS (inducible T cell costimulator)
- IL10 (interleukin 10)
- IL13 (interleukin 13)
- IL15 (interleukin 15)
- IL17A (interleukin 17A)
- IL17C (interleukin 17C)
- IL18 (interleukin 18)
- IL1B (interleukin 1 beta)
- IL2 (interleukin 2)
- IL21 (interleukin 21)
- IL2RA (interleukin 2 receptor subunit alpha)
- IL6 (interleukin 6)
- ITCH (itchy E3 ubiquitin protein ligase)
- KIR2DS2 (killer cell immunoglobulin like receptor, two Ig domains and short cytoplasmic tail 2)
- KIT (KIT proto-oncogene, receptor tyrosine kinase)
- KLRD1 (killer cell lectin like receptor D1)
- KLRK1 (killer cell lectin like receptor K1)
- LDLR (low density lipoprotein receptor)
- LEPR (leptin receptor)
- LTA (lymphotoxin alpha)
- MAL (mal, T cell differentiation protein (MAL blood group))
- MARCO (macrophage receptor with collagenous structure)
- MICA (MHC class I polypeptide-related sequence A)
- MIP (major intrinsic protein of lens fiber)
- MPO (myeloperoxidase)
- NODAL (nodal growth differentiation factor)
- PCNA (proliferating cell nuclear antigen)
- PDCD1 (programmed cell death 1)
- POLE (DNA polymerase epsilon, catalytic subunit)
- PTGS2 (prostaglandin-endoperoxide synthase 2)
- RAG1 (recombination activating 1)
- REN (renin)
- RHO (rhodopsin)
- RORC (RAR related orphan receptor C)
- RPE (ribulose-5-phosphate-3-epimerase)
- SH2D1A (SH2 domain containing 1A)
- SSB (small RNA binding exonuclease protection factor La)
- STAT3 (signal transducer and activator of transcription 3)
- TBX21 (T-box transcription factor 21)
- TGFB1 (transforming growth factor beta 1)
- TLR2 (toll like receptor 2)
- TLR4 (toll like receptor 4)
- TLR9 (toll like receptor 9)
- TNF (tumor necrosis factor)
- TNFRSF4 (TNF receptor superfamily member 4)
- TNFSF13B (TNF superfamily member 13b)
